Gene list: PMC9582692-CAM4-11-3886-s004.doc-0-Down-regulation N 1805 3
Species: Homo sapiens
Database: Enrichr library Rummagene signatures
Study: PMC9582692
Set type: gene sets mined from supplementary tables of open-access papers
Resource: https://rummagene.com/

Labelled down (185):
RRAGD, TNFRSF10C, RPL3, TSC22D3, SUCLG2, ENPP4, EPHA2, CHIC2, BHLHE41, TGDS, USP13, FILIP1L, PDZD2, ARL6IP5, BEND5, ATN1, CREBL2, GSTP1, GGNBP2, TSPYL2, RAPGEF3, PEMT, RAMP2, TNFRSF10D, RAVER2,
PPARG, RNF125, RTL8A, CREBBP, C3, GNS, RTL8B, CRK, HBEGF, LRP1, PPP3R1, PHLDA3, VEGFB, SAV1, LAMB3, PTPN11, PERP, TOX, ICA1L, BNIP2, PPP2R2A, LYST, NLRP14, DUSP1, KIF1B,
LRRC32, MYO5A, ACER3, ENTREP1, SAA1, TNFSF14, SAA2, PNRC1, COL4A6, S100A10, EPHA5, COL15A1, KRR1, CCDC107, GDF10, XPC, TTLL3, PIM1, RGCC, AJUBA, DRAM1, CSDE1, TUBB2A, CYTH3, ZNF654,
FLNC, ACADVL, DDB2, ZFC3H1, MBP, TNFRSF10A, SARM1, LXN, EGR1, ALOX15B, NGF, RTL8C, MAP3K7, SOCS2, KLF11, CDK14, TMEM140, FBXW11, DYM, EXOSC8, DUSP3, ITPKB, NCF4, MPZL1, LARP6,
SRSF5, RASA1, DAB2IP, R3HCC1, COX4I1, CLCN4, GALK2, MASP1, TRMT5, GLIS1, ICAM2, KCNMA1, AMOTL2, MT2A, RND3, HRH4, SLCO3A1, MMP7, F3, FHL1, MNDA, CDC42EP3, RIPK1, KCNA2, MMRN2,
KRT5, BTG3, BNIP3, COPS2, MAFF, HAP1, OTUD3, CHM, MT1X, BTG1, GLRB, NFYB, CTDSP2, BCL6, ACKR5, PRIMA1, RTN1, OSMR, NOTCH2, ALDH1A1, CALM1, PHF13, IDH1, LSM6, BIRC2,
STX11, LPIN1, TF, PLK2, EGR3, PCMTD1, PJA2, IL7, CSF3, DDX3X, TNFRSF10B, CDC42EP2, HSPB8, MMP24, S100A4, PYHIN1, RPS6KA2, IL13, FHL2, PRKAB2, PPP3CA, NEDD9, TPST1, ELMO1, PKP1,
PLEKHA2, GNAL, RBMS1, PLLP, TMEM128, ZNF655, IFT46, DECR1, FGD5, CELF2
